H2AB2 (Homo sapiens): relations recorded in curated interaction databases

H2AB2 interacts with AATF (BioGRID) [PMID 33961781]; APOBEC3F (BioGRID) [PMID 33961781]; ASCC2 (BioGRID) [PMID 33961781]; BBX (BioGRID) [PMID 33961781]; BMS1 (BioGRID) [PMID 33961781]; BRIX1 (BioGRID) [PMID 33961781]; C1QBP (BioGRID) [PMID 33961781]; CCDC71L (BioGRID) [PMID 33961781]; CCDC86 (BioGRID) [PMID 33961781]; CDK13 (BioGRID) [PMID 33961781]; CEBPZ (BioGRID) [PMID 33961781]; CETN2 (BioGRID) [PMID 33961781]; CLTCL1 (BioGRID) [PMID 33961781]; CSNK2A2 (BioGRID) [PMID 33961781]; CTCF (BioGRID) [PMID 33961781]; DAP3 (BioGRID) [PMID 33961781]; DDX10 (BioGRID) [PMID 33961781]; DDX21 (BioGRID) [PMID 33961781]; DDX24 (BioGRID) [PMID 33961781]; DDX27 (BioGRID) [PMID 33961781]; DDX31 (BioGRID) [PMID 33961781]; DDX50 (BioGRID) [PMID 33961781]; DDX51 (BioGRID) [PMID 33961781]; DDX54 (BioGRID) [PMID 33961781]; DHRS2 (BioGRID) [PMID 33961781].
H2AB2 interacts with DHX36 (BioGRID) [PMID 33961781]; DHX57 (BioGRID) [PMID 33961781]; DKC1 (BioGRID) [PMID 33961781]; EBNA1BP2 (BioGRID) [PMID 33961781]; ELAVL4 (BioGRID) [PMID 33961781]; FARP1 (BioGRID) [PMID 33961781]; FTSJ3 (BioGRID) [PMID 33961781]; FYTTD1 (BioGRID) [PMID 33961781]; GADD45GIP1 (BioGRID) [PMID 33961781]; GLE1 (BioGRID) [PMID 33961781]; GLYR1 (BioGRID) [PMID 33961781]; GNL2 (BioGRID) [PMID 33961781]; GNL3 (BioGRID) [PMID 33961781]; GZF1 (BioGRID) [PMID 33961781]; H1-0 (BioGRID) [PMID 33961781]; H1-1 (HPRD) [PMID 11266453]; H1-10 (BioGRID) [PMID 33961781]; H1-2 (BioGRID) [PMID 33961781]; H1-3 (BioGRID) [PMID 33961781]; H1-5 (HPRD) [PMID 11266453]; H1-6 (BioGRID) [PMID 33961781]; H2AB1 (BioGRID) [PMID 33961781]; H2AC11 (BioGRID) [PMID 33961781]; H2AC13 (BioGRID) [PMID 33961781]; H2AC15 (BioGRID) [PMID 33961781].
H2AB2 interacts with H2AC16 (BioGRID) [PMID 33961781]; H2AC17 (BioGRID) [PMID 33961781]; H2AC21 (BioGRID) [PMID 33961781]; H2BC11 (BioGRID) [PMID 33961781]; H2BC12 (BioGRID) [PMID 33961781]; H2BC13 (IntAct/BioGRID) [PMID 32296183]; H2BC15 (IntAct/BioGRID) [PMID 32296183]; H2BC21 (HPRD) [PMID 11266453]; H3-4 (HPRD) [PMID 11266453]; H3-7 (BioGRID) [PMID 33961781]; HASPIN (BioGRID) [PMID 33961781]; HP1BP3 (BioGRID) [PMID 33961781]; KRI1 (BioGRID) [PMID 33961781]; KRR1 (BioGRID) [PMID 33961781]; LARP7 (BioGRID) [PMID 33961781]; LBR (BioGRID) [PMID 33961781]; LIG3 (BioGRID) [PMID 33961781]; LTV1 (BioGRID) [PMID 33961781]; MACROH2A1 (BioGRID) [PMID 33961781]; MEPCE (BioGRID) [PMID 33961781]; MESD (IntAct/BioGRID) [PMID 32296183]; MPHOSPH10 (BioGRID) [PMID 33961781]; MRPL13 (BioGRID) [PMID 33961781]; MRPL28 (BioGRID) [PMID 33961781]; MRPL51 (BioGRID) [PMID 33961781].
H2AB2 interacts with MRPL52 (BioGRID) [PMID 33961781]; MRPL9 (BioGRID) [PMID 33961781]; MRPS18C (BioGRID) [PMID 33961781]; MRPS25 (BioGRID) [PMID 33961781]; MRPS28 (BioGRID) [PMID 33961781]; MRPS31 (BioGRID) [PMID 33961781]; MRPS7 (BioGRID) [PMID 33961781]; MRPS9 (BioGRID) [PMID 33961781]; NAT10 (BioGRID) [PMID 33961781]; NCL (BioGRID) [PMID 33961781]; NGDN (BioGRID) [PMID 33961781]; NKRF (BioGRID) [PMID 33961781]; NLE1 (BioGRID) [PMID 33961781]; NOC2L (BioGRID) [PMID 33961781]; NOC3L (BioGRID) [PMID 33961781]; NOL10 (BioGRID) [PMID 33961781]; NOL6 (BioGRID) [PMID 33961781]; NOL8 (BioGRID) [PMID 33961781]; NOP10 (BioGRID) [PMID 33961781]; NOP14 (BioGRID) [PMID 33961781]; NOP16 (BioGRID) [PMID 33961781]; NSA2 (BioGRID) [PMID 33961781]; PAIP2B (BioGRID) [PMID 33961781]; PARP2 (BioGRID) [PMID 33961781]; PDCD11 (BioGRID) [PMID 33961781].
H2AB2 interacts with PELP1 (BioGRID) [PMID 33961781]; PHF10 (BioGRID) [PMID 33961781]; PINX1 (BioGRID) [PMID 33961781]; PPAN (BioGRID) [PMID 33961781]; PPM1G (BioGRID) [PMID 33961781]; PRDM15 (BioGRID) [PMID 33961781]; PURA (BioGRID) [PMID 33961781]; PURB (BioGRID) [PMID 33961781]; PWP2 (BioGRID) [PMID 33961781]; RBM19 (BioGRID) [PMID 33961781]; RBM23 (BioGRID) [PMID 33961781]; RBM27 (BioGRID) [PMID 33961781]; RBM28 (BioGRID) [PMID 33961781]; REXO4 (BioGRID) [PMID 33961781]; RPL17 (BioGRID) [PMID 33961781]; RPL18 (BioGRID) [PMID 33961781]; RPL26L1 (BioGRID) [PMID 33961781]; RPL3 (BioGRID) [PMID 33961781]; RPL36AL (BioGRID) [PMID 33961781]; RPL7 (BioGRID) [PMID 33961781]; RPLP2 (BioGRID) [PMID 33961781]; RPS10 (BioGRID) [PMID 33961781]; RPS13 (BioGRID) [PMID 33961781]; RPS15 (BioGRID) [PMID 33961781]; RPS16 (BioGRID) [PMID 33961781].
H2AB2 interacts with RPS18 (BioGRID) [PMID 33961781]; RPS2 (BioGRID) [PMID 33961781]; RPS26P11 (BioGRID) [PMID 33961781]; RPS3 (BioGRID) [PMID 33961781]; RPS3A (BioGRID) [PMID 33961781]; RPS5 (BioGRID) [PMID 33961781]; RPS8 (BioGRID) [PMID 33961781]; RRP12 (BioGRID) [PMID 33961781]; RRP7A (BioGRID) [PMID 33961781]; RRP8 (BioGRID) [PMID 33961781]; RRP9 (BioGRID) [PMID 33961781]; RRS1 (BioGRID) [PMID 33961781]; RSBN1 (BioGRID) [PMID 33961781]; RSBN1L (BioGRID) [PMID 33961781]; RSL1D1 (BioGRID) [PMID 33961781]; SCAF1 (BioGRID) [PMID 33961781]; SCAF4 (BioGRID) [PMID 33961781]; SDAD1 (BioGRID) [PMID 33961781]; SENP3 (BioGRID) [PMID 33961781]; SLC16A11 (IntAct/BioGRID) [PMID 28514442, 33961781]; SRBD1 (BioGRID) [PMID 33961781]; SRPK1 (BioGRID) [PMID 33961781]; SRRM1 (BioGRID) [PMID 33961781]; SSRP1 (BioGRID) [PMID 33961781]; STAU1 (BioGRID) [PMID 33961781].
H2AB2 interacts with SUPT16H (BioGRID) [PMID 33961781]; SURF6 (BioGRID) [PMID 33961781]; TENT4B (BioGRID) [PMID 33961781]; TEX10 (BioGRID) [PMID 33961781]; THAP12 (BioGRID) [PMID 33961781]; TOE1 (BioGRID) [PMID 33961781]; TRMT1L (BioGRID) [PMID 33961781]; TSPYL2 (BioGRID) [PMID 33961781]; TUT7 (BioGRID) [PMID 33961781]; UBE2O (BioGRID) [PMID 33961781]; UPF1 (BioGRID) [PMID 33961781]; URB1 (BioGRID) [PMID 33961781]; UTP3 (BioGRID) [PMID 33961781]; XPC (BioGRID) [PMID 33961781]; YBEY (BioGRID) [PMID 33961781]; YBX1 (BioGRID) [PMID 33961781]; YBX2 (BioGRID) [PMID 33961781]; YTHDF1 (BioGRID) [PMID 33961781]; ZBTB11 (BioGRID) [PMID 33961781]; ZBTB24 (BioGRID) [PMID 33961781]; ZBTB48 (BioGRID) [PMID 33961781]; ZC3H8 (BioGRID) [PMID 33961781]; ZC3HAV1 (BioGRID) [PMID 33961781]; ZCCHC3 (BioGRID) [PMID 33961781]; ZCRB1 (BioGRID) [PMID 33961781].
H2AB2 interacts with ZFP62 (BioGRID) [PMID 33961781]; ZFP91 (BioGRID) [PMID 33961781]; ZFR (BioGRID) [PMID 33961781]; ZFX (BioGRID) [PMID 33961781]; ZNF121 (BioGRID) [PMID 33961781]; ZNF22 (BioGRID) [PMID 33961781]; ZNF275 (BioGRID) [PMID 33961781]; ZNF335 (BioGRID) [PMID 33961781]; ZNF512 (BioGRID) [PMID 33961781]; ZNF574 (BioGRID) [PMID 33961781]; ZNF592 (BioGRID) [PMID 33961781]; ZNF638 (BioGRID) [PMID 33961781]; ZNF646 (BioGRID) [PMID 33961781]; ZNF668 (BioGRID) [PMID 33961781]; ZNF70 (BioGRID) [PMID 33961781]; ZNF777 (BioGRID) [PMID 33961781]; ZNF800 (BioGRID) [PMID 33961781]; ZSCAN25 (BioGRID) [PMID 33961781].